Compound: N-phenyl-1H-pyrazole-3-carboxamide
Species: Homo sapiens
Database: DSigDB
Evidence: ChEMBL activity

Targets (3):
- NPC1 (NPC intracellular cholesterol transporter 1): Potency 3548.1 nM
- RAB9A (RAB9A, member RAS oncogene family): Potency 2511.9 nM
- SMN1; SMN2: Potency 12589.3 nM
